GeneRIF Biological Term Annotations
Organism: Homo sapiens
Source: Harmonizome
Statements describing functions of genes distilled from biomedical publications

psmg1: IRGM, PSMG1, TLR4, TNFRSF6B
  proteasome (prosome, macropain) assembly chaperone 1.  (NCBI Entrez Gene Database, 8624)
cyp3a418b: ABCB1, CYP3A4, CYP3A5
slc19a2: SLC19A2, SLC19A3, SLC25A19, TPK1
  solute carrier family 19 (thiamine transporter), member 2. This gene encodes the thiamin transporter protein. Mutations in this gene cause thiamin-responsive megaloblastic anemia syndrome (TRMA), which is an autosomal recessive disorder characterized by diabetes mellitus, megaloblastic anemia and sensorineural deafness. [provided by RefSeq, Jul 2008] (NCBI Entrez Gene Database, 10560)
gpr15: CCR5, CXCR6, GPR15, TLR3
  G protein-coupled receptor 15. This gene encodes a G protein-coupled receptor that acts as a chemokine receptor for human immunodeficiency virus type 1 and 2. The encoded protein localizes to the cell membrane. [provided by RefSeq, Nov 2012] (NCBI Entrez Gene Database, 2838)
tyrosinekinase: BCR, EGFR, JAK2
tfap2gamma: SLC52A1, TFAP2C
hladr1: HLA-A, HLA-DMB, HLA-DRB1, MLANA, NEWENTRY
cmg: CDC45, GINS2, MCM2, MCM7, POLE
spata19: LEMD1, SPATA19, TEX101
fez1nek1: CLASP2, FEZ1, NEK1
ptger2: PTGER2, PTGER3, RORC
  prostaglandin E receptor 2 (subtype EP2), 53kDa. This gene encodes a receptor for prostaglandin E2, a metabolite of arachidonic acid which has different biologic activities in a wide range of tissues. Mutations in this gene are associated with aspirin-induced susceptibility to asthma. [provided by RefSeq, Oct 2009] (NCBI Entrez Gene Database, 5732)
aiimediated: APOA1, APOA2
mtm1: DES, MAMLD1, MTM1, MTMR2, MTMR3, MTMR6
  myotubularin 1. This gene encodes a dual-specificity phosphatase that acts on both phosphotyrosine and phosphoserine. It is required for muscle cell differentiation and mutations in this gene have been identified as being responsible for X-linked myotubular myopathy. [provided by RefSeq, Jul 2008] (NCBI Entrez Gene Database, 4534)
homoallelic: FECH, GBA1
marfanrelated: FBN1, FBN2, TGFBR1, TGFBR2
prss23: ESR1, PRSS23
  protease, serine, 23. This gene encodes a conserved member of the trypsin family of serine proteases. Mouse studies found a decrease of mRNA levels of this gene after ovulation was induced. Alternative splicing results in multiple transcript variants. [provided by RefSeq, Jun 2014] (NCBI Entrez Gene Database, 11098)
spfamily: ABCA2, INPPL1, NR5A2
dhdh: ALDH2, DHDH
xiaozheng: KDR, VEGFA
nectin3: CADM3, CRH, CRHR1, NECTIN2, NECTIN3
mucinsecreting: HRAS, PTGS2
xbox: CD72, HEPN1, JUN, RFX1, RFX2, XBP1
p62sqstm1mediated: PML, RARA, SQSTM1
bidindependent: BAX, BID
cyp11b: CYP11B1, CYP11B2
phe31ile: AURKA, AURKAIP1, MMP2
caucasiansmetaanalysis: CDH1, CTLA4
c6orf204pdgfrb: CEP85L, PDGFRB
tx17p11q12: BCOR, RARA
vrna: MIRLET7C, STAU1
